g3bp1
Homo sapiens, Harmonizome dataset GeneRIF Biological Term Annotations

GTPase activating protein (SH3 domain) binding protein 1. This gene encodes one of the DNA-unwinding enzymes which prefers partially unwound 3'-tailed substrates and can also unwind partial RNA/DNA and RNA/RNA duplexes in an ATP-dependent fashion. This enzyme is a member of the heterogeneous nuclear RNA-binding proteins and is also an element of the Ras signal transduction pathway. It binds specifically to the Ras-GTPase-activating protein by associating with its SH3 domain. Several alternatively spliced transcript variants of this gene have been described, but the full-length nature of some of these variants has not been determined. [provided by RefSeq, Jul 2008] (NCBI Entrez Gene Database, 10146)

Set type: biological term
Association: gene-biological term associations from literature-supported statements describing functions of genes
Measurement: association by literature curation

Genes (6):
ATP5F1B G3BP1 G3BP2 PMP22 RASA1 STYXL1
